cellular hormone metabolic process
Homo sapiens, Harmonizome dataset GO Biological Process Annotations 2015

The chemical reactions and pathways involving any hormone, naturally occurring substances secreted by specialized cells that affects the metabolism or behavior of other cells possessing functional receptors for the hormone, as carried out by individual cells. (Gene Ontology, GO_0034754)

Link: http://amigo.geneontology.org/amigo/term/GO:0034754
Set type: biological process

Genes (95):
STARD3, UGT1A1, DHRS3, RDH8, BCO1, DHRS2, AWAT2, CYP1B1, RETSAT, SCARB1, RBP4, TIPARP, ALDH1A2, AKR1B1, UGT1A8, RPE65, UGT2B7, ADH7, TTR, WNT4, ALDH1A1, SHH, UGT1A9, ADM, CYP1A1,
AKR1C2, CYP26A1, FSHB, SRD5A2, ALDH1A3, HSD17B3, RDH11, HSD17B12, HSD17B4, CYP26B1, AANAT, STAR, SRD5A3, STARD5, RDH12, CACNA1H, DGAT1, LHB, AKR1D1, SGPL1, CYP21A2, UGT2B4, FDX2, LRAT, CYP11A1,
BCO2, CYP11B1, STRA6, ALDH8A1, ASMT, AKR1C3, ADH4, PLEKHA1, SDR16C5, DGAT2, CYP3A4, FDXR, CRABP2, HSD17B6, HSD17B11, CYP11B2, HSD3B1, SRD5A1, UGT1A7, ESR1, CYP26C1, SULT1E1, RDH10, DHRS9, SCPEP1,
HSD17B1, AKR1C1, UGT1A3, CYP17A1, MED1, SULT1A1, HSD17B7, HSD3B2, RDH5, PPARGC1A, STAT5B, UGT2B11, CYP19A1, ECE1, HSD17B8, FDX1, AKR1C4, COMT, AFP, PDGFRA
